Organism: Mus musculus
Source: Gene Ontology annotations
Aspect: biological process
Evidence codes: IDA direct assay; IMP mutant phenotype; ISO sequence orthology

Genes annotated directly (8):
- Abca2 (ATP-binding cassette, sub-family A member 2): acts upstream of, ISO
- Apoe (apolipoprotein E): involved in, ISO
- Egf (epidermal growth factor): involved in, IDA PMID:20037141
- Irak1 (interleukin-1 receptor-associated kinase 1): involved in, IMP PMID:19752193
- Mapk3 (mitogen-activated protein kinase 3): involved in, IMP PMID:20037141
- Pla2g10 (phospholipase A2, group X): acts upstream of, IDA PMID:20844270
- Shh (sonic hedgehog signaling molecule): involved in, IMP PMID:21931618
- Srebf2 (sterol regulatory element binding factor 2): acts upstream of, ISO

GO term: negative regulation of cholesterol efflux
Any process that decreases the frequency, rate or extent of cholesterol efflux. Cholesterol efflux is the directed movement of cholesterol, cholest-5-en-3-beta-ol, out of a cell or organelle.
Identifier: GO:0090370
Parent terms: is a regulation of cholesterol efflux; is a negative regulation of cholesterol transport
Regulates: negatively regulates cholesterol efflux
